Organism: Gallus gallus
Source: Gene Ontology annotations
Aspect: molecular function
Evidence codes: IBA biological aspect of ancestor; IEA electronic annotation; ISS sequence or structural similarity

Genes annotated directly (11):
- EIF2A: enables, IEA; ISS; IBA
- EIF2B1: contributes to, IBA; IEA
- EIF2S3: enables, IBA
- EIF3E: enables, IEA | contributes to, ISS; IBA
- EIF3G: contributes to, IEA | enables, IEA; IBA
- EIF3H: contributes to, IBA; ISS | enables, IEA
- EIF3I: contributes to, IEA | enables, IEA; IBA
- EIF3K: contributes to, IBA | enables, IEA
- EIF3L: contributes to, ISS; IBA | enables, IEA
- EIF4G3: enables, IBA
- MCTS1 (MCTS1, re-initiation and release factor): enables, IBA

Genes annotated directly: enables, IEA; IBA (9):
EIF2D, EIF2S1, EIF4E2, EIF4E1B, EIF1AX, EIF4E3, EIF1B, MTIF3, EIF1

Genes annotated directly: enables, IEA (9):
EIF6 DENR EIF3J EIF2S2 EIF4E A0A8V0X4N2 EIF5 EIF1AD A0A8V0X7S3

Genes annotated directly: contributes to, IBA; IEA | enables, IEA (5):
- EIF3A
- EIF3B
- EIF3D
- EIF3F
- EIF3M

Genes annotated directly: contributes to, IEA | enables, IBA (4):
EIF2B2, EIF2B3, EIF2B4, EIF2B5

Genes annotated directly: enables, IBA; IEA (4):
EIF4G1 EIF4G2 EIF5B MTIF2

GO term: translation initiation factor activity
Functions in the initiation of ribosome-mediated translation of mRNA into a polypeptide.
Identifier: GO:0003743
Parent terms: is a translation factor activity
Child terms with annotated genes: cap-dependent translation initiation factor activity (1); IRES-mediated translation initiation factor activity (1)
